Organism: Mus musculus
Source: miEAA, miRTarBase mature

microRNAs (1):
- mmu-miR-324-3p

microRNA set: Rap2c
